Gene list: HP_CEREBELLAR_CORTICAL_ATROPHY
Species: Homo sapiens
Database: MSigDB 2026.2.Hs, Human Phenotype Ontology
Description: Cerebellar cortical atrophy. Atrophy (wasting) of the cerebellar cortex. [https://orcid.org/0000-0002-0736-9199]
Exact source: HP:0008278

Members (9):
ITPR1, KDM6B, LONP1, PLAA, SC5D, SIL1, SNF8, TWNK, ZPR1
